MEIS3 (Meis homeobox 3)
Homo sapiens, ChEA3 tissue library, innate immunity

Content: genes co-expressed with the factor in samples of this tissue

Co-expressed genes (300):
DDR1, NLGN2, NACAD, SYT11, MLLT11, MAGED4, KIF3C, MAPK8IP1, CORO2B, DISP3, SORBS2, ARHGEF25, PALM, B4GALNT4, C14orf132, L1CAM, DPYSL4, KIF5A, SLC22A17, IGDCC4, GRIK5, FMN2, MEX3A, KIF1A, DAB2IP,
SV2A, MPP2, CNTNAP2, ADGRB2, CLIP3, PAM, PCDHGB6, BRSK1, NDRG4, PCDHB2, POU3F3, SALL2, SDK1, DCHS1, TRIM9, ADGRG1, CACNG4, RAB6B, MAGED4B, GNG3, EFNB3, GAP43, DBN1, STMN4, BMERB1,
NKAIN1, RND2, PLXNB3, VANGL2, MID1, SORBS1, ABCA3, LRRC4B, GOLGA2P7, CNN3, DPYSL5, KAZN, CHST3, FGF11, SOX2, CNTFR, SGCE, APC2, NFASC, NRCAM, AGAP1, CRMP1, SEMA6D, SLAIN1, NCKAP1,
SEMA6C, ATCAY, VAT1L, RAB11FIP3, JPH4, NES, DLG5, ZNF423, STMN3, KCNQ2, SHC2, CADM4, BCL9, MOXD1, CRIP2, ID4, PTPRF, TUSC3, ROBO1, LLGL1, SBK1, P3H4, CACHD1, NYAP1, TMEM200C,
ZNF853, CELSR2, DNALI1, PLEKHG1, LRP4, JAM2, SGCB, APLP1, BRSK2, FEZ1, SLC22A23, DENND2A, SMARCA1, MCF2L, PGAP4, SEPTIN3, NFATC4, NOVA2, DCLK2, RP5-1187M17.10, SPTBN1, DZIP1, PAX3, ANTXR1, PNMA8A,
CACNG7, GPRC5B, ST8SIA2, TRIB2, ZIC4, PARD3, PRR36, ELMOD1, AUTS2, TUBB3, MYH10, FAM171A1, PGM2L1, APBA2, MARK1, DTX3, ENAH, PLXNB1, SEMA5B, BOC, GPRASP2, MAP9, PCGF2, EFNB2, DIP2C,
FAM171B, IFT140, DENND2B, PDZD4, CELSR3, TMEM59L, TCAF1, GNAO1, LYPD1, CNIH2, JAM3, LARP6, ATP1A3, WNT3, ZNF521, TFAP2B, DCLK1, OBSL1, PTPN21, TRPC1, ZNF532, DLG3, RBFOX2, TMEM132C, EFS,
TRO, CALB2, CRB2, B3GAT1, TMEM108, PCDHB10, GPM6B, MN1, LMX1B, TAGLN3, TMEM132D, CADM3, PLXNA2, RNF182, NAP1L3, CCDC3, ENO2, ANK2, CASTOR3P, SPARC, CADPS, NFIX, EXTL3, ADAM23, DPYSL3,
MAP6, FSD1, CSDC2, CACNA1H, PCDHB5, SLC25A4, SCG2, PTPRD, KLHDC8A, ATAT1, DDAH1, ARHGAP39, SPEG, PHF21B, TJP1, PNMA2, MEGF8, PRICKLE2, PPP2R2B, DNER, TSPAN11, NCAM2, MAST1, SNAP91, DPP10,
TTYH1, CDH2, NRXN2, RCOR2, NMNAT2, ARMCX3, NEO1, SYT13, ARHGAP21, ZNF536, PLCG1, SCHIP1, STOX2, FBXL7, NCAN, DAB1, UBE2QL1, MDGA1, ADCY6, ZIC1, SLC35F1, MTSS2, SEPTIN5, MAPT, LAMA2,
GPC2, ADCYAP1, MMP15, LRRTM2, PDZRN3, NOVA1, DOK4, CPE, PLS3, SHC3, TMEFF2, ZCCHC12, GOLGA2P10, MORN4, CACNA1C, APBB1, CLSTN1, AP2B1, MAPK10, CTXN1, SEMA6A, SOX9, MAGI1, KIAA1549L, COL5A2,
SNCAIP, TSPAN5, LRRC55, PCBP4, CTNND2, GPR161, PEG3, SCN3B, RGMB, WASF3, AMOTL1, PCDHB15, PIP4K2B, TSPYL4, CPLX2, ABI2, TUBB2B, LMTK3, PCSK1N, CLSTN3, GPRASP1, PFN2, ZNF711, POU3F2, OLFM1
